11325847-Table2
Homo sapiens, Harmonizome dataset GeneSigDB Published Gene Signatures

Study: PMID:11325847
Link: http://genesigdb.org/genesigdb/signaturedetail.jsp?signatureId=11325847-Table2
Set type: PubMedID
Association: gene-PubMedID associations by PubMedID of publication reporting gene signature
Measurement: association by data aggregation

Genes (78):
- ABCC4 (ATP binding cassette subfamily C member 4 (PEL blood group))
- AKR1C3 (aldo-keto reductase family 1 member C3)
- ANXA1 (annexin A1)
- ARHGAP5 (Rho GTPase activating protein 5)
- ASPH (aspartate beta-hydroxylase)
- BBC3 (BCL2 binding component 3)
- BDKRB1 (bradykinin receptor B1)
- BPGM (bisphosphoglycerate mutase)
- BRPF1 (bromodomain and PHD finger containing 1)
- BTG1 (BTG anti-proliferation factor 1)
- CBX4 (chromobox 4)
- CCNC (cyclin C)
- CDK10 (cyclin dependent kinase 10)
- CDKN1B (cyclin dependent kinase inhibitor 1B)
- CDKN2B (cyclin dependent kinase inhibitor 2B)
- CITED2 (Cbp/p300 interacting transactivator with ED-rich tail 2)
- CSNK1E (casein kinase 1 epsilon)
- CUL4A (cullin 4A)
- CYP27A1 (cytochrome P450 family 27 subfamily A member 1)
- DTX1 (deltex E3 ubiquitin ligase 1)
- DUSP1 (dual specificity phosphatase 1)
- DYRK1A (dual specificity tyrosine phosphorylation regulated kinase 1A)
- EGR2 (early growth response 2)
- ERBB3 (erb-b2 receptor tyrosine kinase 3)
- GPX3 (glutathione peroxidase 3)
- GTF2I (general transcription factor IIi)
- HAVCR1 (hepatitis A virus cellular receptor 1)
- HCLS1 (hematopoietic cell-specific Lyn substrate 1)
- HCN2 (hyperpolarization activated cyclic nucleotide gated potassium and sodium channel 2)
- HSPA1A (heat shock protein family A (Hsp70) member 1A)
- ID4 (inhibitor of DNA binding 4)
- IDH1 (isocitrate dehydrogenase (NADP(+)) 1)
- IFNGR2 (interferon gamma receptor 2)
- IFRD1 (interferon related developmental regulator 1)
- IGF2 (insulin like growth factor 2)
- INPPL1 (inositol polyphosphate phosphatase like 1)
- JAG1 (jagged canonical Notch ligand 1)
- JUND (JunD proto-oncogene, AP-1 transcription factor subunit)
- KLF6 (KLF transcription factor 6)
- LGALS3 (galectin 3)
- LIMS1 (LIM zinc finger domain containing 1)
- LRRFIP1 (LRR binding FLII interacting protein 1)
- LZTR1 (leucine zipper like post translational regulator 1)
- MAFK (MAF bZIP transcription factor K)
- MAT2A (methionine adenosyltransferase 2A)
- MEF2D (myocyte enhancer factor 2D)
- MET (MET proto-oncogene, receptor tyrosine kinase)
- MT2A (metallothionein 2A)
- NDRG1 (N-myc downstream regulated 1)
- NFIL3 (nuclear factor, interleukin 3 regulated)
- NKX2-5 (NK2 homeobox 5)
- NR2F1 (nuclear receptor subfamily 2 group F member 1)
- NTS (neurotensin)
- PDCD4 (programmed cell death 4)
- PFKL (phosphofructokinase, liver type)
- PLEC (plectin)
- PPP2R5A (protein phosphatase 2 regulatory subunit B'alpha)
- PSEN1 (presenilin 1)
- PYGL (glycogen phosphorylase L)
- RANGAP1 (Ran GTPase activating protein 1)
- RBBP6 (RB binding protein 6, ubiquitin ligase)
- SBF1 (SET binding factor 1)
- SEC23A (SEC23 homolog A, COPII component)
- SMAD6 (SMAD family member 6)
- SOX4 (SRY-box transcription factor 4)
- SP4 (Sp4 transcription factor)
- SRSF10 (serine and arginine rich splicing factor 10)
- SURF4 (surfeit 4)
- TEP1 (telomerase associated protein 1)
- TLE2 (TLE family member 2, transcriptional corepressor)
- TNFAIP1 (TNF alpha induced protein 1)
- TNFRSF10D (TNF receptor superfamily member 10d)
- TNFRSF11B (TNF receptor superfamily member 11b)
- TNFRSF9 (TNF receptor superfamily member 9)
- TOM1 (target of myb1 membrane trafficking protein)
- TOPORS (TOP1 binding arginine/serine rich protein, E3 ubiquitin ligase)
- TRADD (TNFRSF1A associated via death domain)
- TRAF4 (TNF receptor associated factor 4)
